GO term: positive regulation of multicellular organism growth
Species: Caenorhabditis elegans
Database: Gene Ontology annotations
Description: Any process that activates or increases the frequency, rate or extent of growth of an organism to reach its usual body size.
Identifier: GO:0040018
Synonyms: positive regulation of body growth; positive regulation of body size
Parent terms: is a regulation of multicellular organism growth; is a positive regulation of developmental growth; is a positive regulation of multicellular organismal process
Regulates: positively regulates multicellular organism growth
Aspect: biological process
Evidence codes: IEA electronic annotation; IGI genetic interaction; IMP mutant phenotype

Genes annotated directly (46):
- adt-2 (A disintegrin and metalloproteinase with thrombospondin motifs adt-2;Peptidase M12B domain-containing protein): involved in, IGI with che-2 PMID:21256840; IGI with cnb-1 PMID:21256840; IGI with daf-4 PMID:21256840; IGI with dbl-1 PMID:21256840; 12 more
- sma-5 (Mitogen-activated protein kinase sma-5;Protein kinase domain-containing protein): involved in, IGI with sma-4, sma-2 PMID:17535251; IMP PMID:17535251
- unc-44 (AO66 ankyrin;Ankyrin-2;Trans-sialidase;UNC-44;ZU5 domain-containing protein): involved in, IMP PMID:12073031
- daf-4 (Cell surface receptor daf-4;Serine/threonine-protein kinase receptor;receptor protein serine/threonine kinase): involved in, IMP PMID:10625546; IMP PMID:12717735
- sma-1 (Spectrin beta chain): involved in, IMP PMID:10811831; IMP PMID:12397107; IMP PMID:12717735
- hse-5 (D-glucuronyl C5-epimerase): involved in, IGI with lon-2 PMID:17240342; IMP PMID:17240342
- nhx-2 (Na(+)/H(+) exchanger protein 2): involved in, IMP PMID:12939266
- spc-1 (Spectrin alpha chain): involved in, IMP PMID:10811831
- sma-6 (Serine/threonine-protein kinase receptor sma-6): involved in, IMP PMID:11784045; IGI with lon-1 PMID:12051826; IMP PMID:12051826; IMP PMID:12571101; 4 more
- dbl-1 (Protein dbl-1): involved in, IMP PMID:11784045; IGI with lon-1 PMID:12051826; IMP PMID:12397107; IMP PMID:12571101; 3 more
- dpy-18 (Prolyl 4-hydroxylase subunit alpha-1): involved in, IGI with lon-8 PMID:17374156
- wdr-23 (DDB1- and CUL4-associated factor 11 homolog): involved in, IMP PMID:19273594
- unc-26 (Synaptojanin): involved in, IMP PMID:10931870
- unc-10 (Rab-3-interacting molecule unc-10): involved in, IMP PMID:11559854
- umps-1 (Orotidine 5'-phosphate decarboxylase): involved in, IMP PMID:24262006
- nac-2 (Sodium-dependent high-affinity dicarboxylate transporter 2): involved in, IMP PMID:14678010
- cnnm-1 (Metal transporter cnnm-1): involved in, IGI with cnnm-3 PMID:27564576; IEA
- sma-10 (Leucine-rich repeats and immunoglobulin-like domains protein sma-10): involved in, IMP PMID:12717735; IMP PMID:20502686
- lrp-1 (Low-density lipoprotein receptor-related protein): involved in, IMP PMID:9876188
- phb-1 (Mitochondrial prohibitin complex protein 1): involved in, IMP PMID:12794069; IEA
- sma-9 (Transcription factor sma-9): involved in, IMP PMID:12717735; IMP PMID:17397820
- pde-2 (putative 3',5'-cyclic phosphodiesterase pde-2): involved in, IMP PMID:26434723
- sam-4 (BLOC-1-related complex subunit 5): involved in, IGI with unc-104 PMID:25329901
- daf-2 (Insulin-like receptor subunit beta;Protein kinase domain-containing protein;receptor protein-tyrosine kinase): involved in, IMP PMID:12571101
- nsun-1 (26S rRNA (cytosine-C(5))-methyltransferase nsun-1): involved in, IMP PMID:33289480
- dss-1 (putative 26S proteasome complex subunit dss-1): involved in, IMP PMID:18471277
- unc-53 (Adapter protein unc-53;Calponin-homology (CH) domain-containing protein): involved in, IMP PMID:12091307
- lin-35 (Retinoblastoma-like protein homolog lin-35): involved in, IGI with swsn-1 PMID:15280233
- cnnm-3 (Metal transporter cnnm-3): involved in, IGI with cnnm-1 PMID:27564576; IEA
- unc-104 (Kinesin-like protein unc-104): involved in, IMP PMID:1710172
- sma-2 (Dwarfin sma-2;MH2 domain-containing protein): involved in, IGI with lon-1 PMID:12051826; IMP PMID:12717735; IGI with sma-5 PMID:17535251; IMP PMID:17535251
- dpy-11 (Thioredoxin-related transmembrane protein 1): involved in, IGI with lon-8 PMID:17374156
- tsp-21 (Tetraspanin-21): involved in, IMP PMID:25978409
- swsn-1 (SANT domain-containing protein;SWI/SNF complex subunit SMARCC2;SWIRM-assoc_1 domain-containing protein): involved in, IGI with lin-35 PMID:15280233
- let-653 (Protein let-653): involved in, IMP PMID:27482894
- raga-1 (GTP-binding protein): involved in, IMP PMID:20523893
- kin-29 (Serine/threonine-protein kinase kin-29): involved in, IMP PMID:12717735; IGI with dbl-1 PMID:15840165; IGI with lon-1 PMID:15840165; IGI with sma-6 PMID:15840165; 1 more
- sma-3 (Dwarfin sma-3): involved in, IGI with lon-1 PMID:12051826; IMP PMID:12397107; IMP PMID:12717735
- sma-4 (Dwarfin sma-4;MH2 domain-containing protein): involved in, IGI with lon-1 PMID:12051826; IMP PMID:12397107; IMP PMID:12717735; IGI with sma-5 PMID:17535251; 1 more
- unc-40 (Netrin receptor unc-40): involved in, IMP PMID:25978409
- phb-2 (Mitochondrial prohibitin complex protein 2): involved in, IMP PMID:12794069; IEA
- dpy-1 (VWFA domain-containing protein): involved in, IMP PMID:4366476
- drag-1 (Repulsive guidance molecule B homolog drag-1): involved in, IMP PMID:25978409
- hst-2 (Heparan sulfate 2-O-sulfotransferase hst-2): involved in, IGI with lon-2 PMID:17240342; IMP PMID:17240342
- pept-1 (Peptide transporter family 1): involved in, IMP PMID:12939266; IMP PMID:15155758
- gld-3 (Defective in germ line development protein 3): involved in, IMP PMID:12431376
